Organism: Homo sapiens
Source: Harmonizome dataset GO Biological Process Annotations 2015
Set type: biological process

Genes (718):
ACIN1, ACTC1, ADAM15, ADAMTSL4, ADD1, ADORA2A, ADRA1A, ADRB1, AFG3L2, AHR, AIFM1, AIM2, AIMP1, AIMP2, AKT1, AKT2, AKTIP, ALDOC, ALOX15B, APAF1, APBB1, APC, API5, APIP, APLP1,
APP, AQP2, AREL1, ARF6, ARHGAP10, ARHGEF6, ASAH2, ATCAY, ATG4D, ATG5, ATM, ATN1, AVEN, AXIN1, BABAM2, BAD, BAG1, BAG5, BAK1, BAX, BBC3, BCAP29, BCAP31, BCL10, BCL2,
BCL2L1, BCL2L11, BCL2L13, BCL2L14, BCL2L15, BCL7C, BCLAF1, BEX2, BFAR, BID, BIK, BIRC2, BIRC3, BIRC6, BIRC8, BLID, BMF, BMX, BNIP1, BNIP2, BNIP3, BNIPL, BOK, BRCA1, BRINP1,
BRMS1, BUB1, BUB1B, C1D, C1QBP, C3orf38, C5AR1, C6orf120, CAAP1, CACNA1A, CADM1, CAPN10, CAPN3, CARD14, CARD6, CASP1, CASP10, CASP14, CASP2, CASP3, CASP4, CASP5, CASP6, CASP7, CASP8,
CASP9, CCAR1, CCN1, CD14, CD2, CD5L, CDCA7, CDH1, CDIP1, CDK1, CDK11A, CDK11B, CDK5, CDKN1B, CDKN2D, CFLAR, CHI3L1, CHIA, CIAPIN1, CIB1, CIDEA, CIDEB, CIDEC, CITED1, CKAP2,
CLC, CLIC4, CLPTM1L, CLSPN, CLUL1, COL4A3, COMP, CRYAB, CSE1L, CSNK2A2, CSRNP1, CSRNP2, CSRNP3, CTNNB1, CTNNBL1, CTSC, CTSL, CTSV, CXCR3, CXCR4, CYCS, CYFIP2, CYLD, CYP26B1, DAB2,
DAB2IP, DAD1, DAP, DAPK1, DAPK2, DAPK3, DAPL1, DAXX, DBNL, DCC, DDIAS, DDX41, DFFA, DFFB, DHCR24, DIABLO, DLC1, DMPK, DNAAF10, DNAJA3, DNASE1, DNASE1L3, DNM1L, DOCK1, DPF1,
DPF2, DRAM1, DRAM2, DSG1, DSG2, DSG3, DSP, DUSP22, DYNLL1, DYNLL2, E2F1, E2F2, EAF2, EBAG9, ECSCR, EDAR, EFNA5, EGLN3, EI24, EIF4G2, EIF5A, ELMO1, ELMO2, ELMO3, EMC4,
EMP1, EMP2, EMP3, EP300, EPB41L3, EPO, ERBB3, ERCC2, ERCC3, ESPL1, EVA1A, FADD, FAF1, FAIM, FAIM2, FAM162A, FAM32A, FAM3B, FAP, FAS, FASLG, FBXO10, FEM1B, FGF4, FGF8,
FGFR2, FKBP8, FNTA, FOSL2, FOXO1, FXR1, FZD5, G2E3, GADD45A, GADD45B, GADD45G, GAPDH, GAS1, GAS2, GATAD2A, GDF6, GHITM, GJA1, GJB6, GLI3, GLRX2, GML, GNB1, GNGT1, GPR65,
GRAMD4, GREM1, GRIK2, GRK5, GSDMA, GSDME, GSN, GULP1, GZMA, GZMB, GZMH, GZMM, H1-0, HAND2, HCAR2, HINT2, HIP1, HIPK1, HIPK3, HMGB1, HMGB2, HMOX1, HRK, HTATIP2, HTR2A,
HTT, IAPP, IER3, IFNA2, IFNG, IFT57, IGFBP3, IKBKG, IL17A, IL19, IL1A, IL1B, IL24, IL2RA, IL6, ING4, INPP5D, IRF1, IRF3, ITCH, ITGB2, JADE1, JAG2, JAK2, KANK2,
KCNIP3, KIF1B, KIT, KITLG, KLF11, KLK6, KLK8, KLLN, KMT2A, KPNA1, KPNB1, KRT18, KRT20, KRT8, LALBA, LAMP1, LEF1, LGALS1, LGALS13, LGALS14, LGALS16, LIG4, LITAF, LMNA, LMNB1,
LMTK1, LRP5, LRRK2, LTA, LTBR, LY86, MAGEH1, MAGI1, MAGI3, MAL, MAP1S, MAP2K4, MAP2K6, MAP2K7, MAP3K1, MAP3K10, MAP3K11, MAP3K20, MAP3K5, MAP3K7, MAP3K8, MAP3K9, MAPK1, MAPK14, MAPK3,
MAPK8, MAPT, MAX, MECOM, MEF2A, MEF2C, MEF2D, MELK, MEOX2, MFN2, MIEN1, MINDY3, MLKL, MRPL41, MRPS30, MTCH2, MTFP1, MX1, MYC, MYO18A, MZB1, NAE1, NCF1, NCKAP1, NDOR1,
NEK6, NFKB1, NFKBIA, NGB, NGF, NISCH, NKX2-5, NLRC4, NLRP1, NLRP3, NLRP5, NLRP8, NME3, NME6, NMT1, NOA1, NOC2L, NOD1, NOTCH1, NOTCH2, NOX5, NR4A2, NTN1, NTRK1, NUAK2,
NUDT2, NUP62, OCLN, OGA, OGT, OLR1, OPA1, OPTN, PACS2, PAEP, PAK1, PAK2, PAK4, PAK5, PAK6, PARP4, PAWR, PAX3, PCSK9, PDCD1, PDCD2, PDCD4, PDCD6IP, PDCD7, PDCL3,
PDE1B, PEA15, PEG10, PEG3, PGAM5, PHLDA1, PHLDA2, PHLPP1, PIGT, PIK3CG, PIM1, PIM3, PKM, PKN2, PKP1, PLAGL1, PLEC, PLEKHF1, PLK3, PLK5, PLSCR1, PLSCR3, PMAIP1, PMP22, PNPLA8,
POLB, POLR2G, POU4F3, PPARD, PPID, PPIF, PPP1R13L, PPP1R15A, PPP2CA, PPP2R1A, PPP2R1B, PPP2R2B, PPP3CC, PPP3R1, PRAME, PRELID1, PRF1, PRKCB, PRKCD, PRKCE, PRKCQ, PRKD1, PRKD2, PRKDC, PRUNE2,
PSEN1, PSMA1, PSMA2, PSMA3, PSMA4, PSMA5, PSMA6, PSMA7, PSMA8, PSMB1, PSMB10, PSMB11, PSMB2, PSMB3, PSMB4, PSMB5, PSMB6, PSMB7, PSMB8, PSMB9, PSMC1, PSMC2, PSMC3, PSMC4, PSMC5,
PSMC6, PSMD1, PSMD10, PSMD11, PSMD12, PSMD13, PSMD14, PSMD2, PSMD3, PSMD4, PSMD5, PSMD6, PSMD7, PSMD8, PSMD9, PSME1, PSME2, PSME3, PSME4, PSMF1, PTEN, PTGER3, PTK2, PTK2B, PTPN6,
PTRH2, PUF60, PYCARD, PYGL, RABEP1, RAD21, RAF1, RALB, RASSF5, RASSF6, RASSF7, RB1, RBM5, RFK, RHBDD1, RHOB, RIPK1, RIPK2, RIPK3, RMDN3, RNF130, RNF144B, RNF152, RNF216, ROBO2,
ROCK1, RPS27A, RPS3, RPS6, RPS6KA2, RPS6KB1, RRAGA, RRAGC, RTKN, RTN3, RTN4, RYBP, RYR2, S100A14, SAP30BP, SATB1, SCN2A, SCRIB, SEMA3A, SEMA6A, SEPTIN4, SFN, SFRP5, SGK1, SGMS1,
SH3GLB1, SH3KBP1, SHB, SHC4, SHF, SIAH1, SIX1, SIX3, SLC18A2, SLC25A27, SLC25A6, SLC4A7, SLC5A11, SLC5A8, SLC75A1, SLC9A1, SLIT2, SLIT3, SLK, SLTM, SMNDC1, SNCAIP, SPI1, SPIN2B, SPR,
SPTAN1, SRA1, STAT1, STEAP3, STING1, STK11, STK17A, STK17B, STK24, STK25, STK26, STK3, STK4, STPG1, SUDS3, SULF1, SUSD6, TAOK2, TAX1BP1, TBX1, TCF15, TCHP, TCIM, TCTN3, TFDP1,
TGFB2, TGFBR1, TGFBR2, THOC1, THOC6, TIA1, TIAL1, TJP1, TJP2, TLR2, TMBIM4, TMEM102, TMEM214, TMEM219, TMEM79, TNF, TNFAIP1, TNFAIP3, TNFRSF10A, TNFRSF10B, TNFRSF10C, TNFRSF10D, TNFRSF11B, TNFRSF18, TNFRSF19,
TNFRSF21, TNFRSF25, TNFRSF6B, TNFRSF9, TNFSF10, TNFSF14, TNFSF8, TNFSF9, TNIP2, TNS4, TOP1, TOX3, TP53, TP53AIP1, TP53INP1, TP63, TPX2, TRADD, TRAF1, TRAF2, TRAF3, TRAF3IP2, TRAF4, TRAF5, TRAF7,
TRAIP, TRIM35, TRIM39, TRIM69, TRPM7, TSPO, UBA52, UBB, UBC, UBE2D3, UBE2Z, UNC13B, UNC5C, UNC5D, USP17L1, USP17L2, USP17L3, USP17L5, VAPA, VDAC1, VIM, WNT7B, XAF1, XBP1, XIAP,
YARS1, YWHAB, YWHAE, YWHAG, YWHAH, YWHAQ, YWHAZ, ZBTB16, ZC3H12A, ZC3H8, ZDHHC16, ZFAND6, ZFP36L1, ZMAT3, ZNF385A, ZNF443, ZPR1, ZSWIM2

Set: death
A permanent cessation of all vital functions: the end of life; can be applied to a whole organism or to a part of an organism. (Gene Ontology, GO_0016265)
Link: http://amigo.geneontology.org/amigo/term/GO:0016265
